# giant cell tumor cell line

Organism: Homo sapiens
Source: Harmonizome dataset TISSUES Text-mining Tissue Protein Expression Evidence Scores
Set type: tissue
Association: protein-tissue associations from automated text-mining of biomedical literature
Measurement: association by text-mining

Human fibrous histiocytoma cell line, established from a 29 years old male. (BRENDA Tissue and Enzyme Source Ontology, BTO_0003766)

Genes (103):
- GLYAT (glycine-N-acyltransferase)
- GATC (glutamyl-tRNA amidotransferase subunit C)
- FLVCR2 (FLVCR choline and putative heme transporter 2)
- FOXL2 (forkhead box L2)
- GCAT (glycine C-acetyltransferase)
- TANC1 (tetratricopeptide repeat, ankyrin repeat and coiled-coil containing 1)
- AP1S1 (adaptor related protein complex 1 subunit sigma 1)
- CCND2 (cyclin D2)
- B3GAT1 (beta-1,3-glucuronyltransferase 1)
- MED13 (mediator complex subunit 13)
- CXCR5 (C-X-C motif chemokine receptor 5)
- CCNF (cyclin F)
- MPG (N-methylpurine DNA glycosylase)
- XPO5 (exportin 5)
- DOCK11 (dedicator of cytokinesis 11)
- AMHR2 (anti-Mullerian hormone receptor type 2)
- SIGLEC10 (sialic acid binding Ig like lectin 10)
- HAUS3 (HAUS augmin like complex subunit 3)
- NGF (nerve growth factor)
- MIRLET7E (microRNA let-7e)
- HSPA1L (heat shock protein family A (Hsp70) member 1 like)
- TIGAR (TP53 induced glycolysis regulatory phosphatase)
- DGAT2L6 (diacylglycerol O-acyltransferase 2 like 6)
- FOXL1 (forkhead box L1)
- TXNL4B (thioredoxin like 4B)
- REN (renin)
- BATF (basic leucine zipper ATF-like transcription factor)
- SMAD3 (SMAD family member 3)
- IBSP (integrin binding sialoprotein)
- RGS16 (regulator of G protein signaling 16)
- KLK1 (kallikrein 1)
- CYP4A11 (cytochrome P450 family 4 subfamily A member 11)
- GATA4 (GATA binding protein 4)
- JUND (JunD proto-oncogene, AP-1 transcription factor subunit)
- SLC25A18 (solute carrier family 25 member 18)
- BMP8B (bone morphogenetic protein 8b)
- MED12 (mediator complex subunit 12)
- CD40LG (CD40 ligand)
- ESRRB (estrogen related receptor beta)
- TSPY1 (testis specific protein Y-linked 1)
- ACAA1 (acetyl-CoA acyltransferase 1)
- CD4 (CD4 molecule)
- MT1A (metallothionein 1A)
- RARG (retinoic acid receptor gamma)
- TNFSF10 (TNF superfamily member 10)
- HTR2A (5-hydroxytryptamine receptor 2A)
- SH2B3 (SH2B adaptor protein 3)
- HIC1 (HIC ZBTB transcriptional repressor 1)
- PCYT1A (phosphate cytidylyltransferase 1A, choline)
- SLAMF1 (signaling lymphocytic activation molecule family member 1)
- CXCL13 (C-X-C motif chemokine ligand 13)
- BMP5 (bone morphogenetic protein 5)
- YAP1 (Yes1 associated transcriptional regulator)
- CYP19A1 (cytochrome P450 family 19 subfamily A member 1)
- SPP1 (secreted phosphoprotein 1)
- TSPY10 (testis specific protein Y-linked 10)
- TSPY3 (testis specific protein Y-linked 3)
- INHA (inhibin subunit alpha)
- MCM8 (minichromosome maintenance 8 homologous recombination repair factor)
- DROSHA (drosha ribonuclease III)
- AR (androgen receptor)
- APBB1 (amyloid beta precursor protein binding family B member 1)
- RRM2 (ribonucleotide reductase regulatory subunit M2)
- MAFB (MAF bZIP transcription factor B)
- CRLF1 (cytokine receptor like factor 1)
- LARGE1 (LARGE xylosyl- and glucuronyltransferase 1)
- HSPA1B (heat shock protein family A (Hsp70) member 1B)
- MMP2 (matrix metallopeptidase 2)
- E2F1 (E2F transcription factor 1)
- HLA-DMA (major histocompatibility complex, class II, DM alpha)
- GGT1 (gamma-glutamyltransferase 1)
- HIF1A (hypoxia inducible factor 1 subunit alpha)
- CTNNB1 (catenin beta 1)
- TCL1A (TCL1 family AKT coactivator A)
- PTGDR2 (prostaglandin D2 receptor 2)
- FKBP5 (FKBP prolyl isomerase 5)
- LIPC (lipase C, hepatic type)
- PLAU (plasminogen activator, urokinase)
- VCP (valosin containing protein)
- BCL6 (BCL6 transcription repressor)
- LAMA2 (laminin subunit alpha 2)
- ZBTB16 (zinc finger and BTB domain containing 16)
- CHGB (chromogranin B)
- XPA (XPA, DNA damage recognition and repair factor)
- HTRA1 (HtrA serine peptidase 1)
- MIR17 (microRNA 17)
- JAG2 (jagged canonical Notch ligand 2)
- MMP13 (matrix metallopeptidase 13)
- SH2D1A (SH2 domain containing 1A)
- ID3 (inhibitor of DNA binding 3)
- TWIST1 (twist family bHLH transcription factor 1)
- BMPR1A (bone morphogenetic protein receptor type 1A)
- ATM (ATM serine/threonine kinase)
- MYCN (MYCN proto-oncogene, bHLH transcription factor)
- GDF9 (growth differentiation factor 9)
- BRCA2 (BRCA2 DNA repair associated)
- CD79B (CD79b molecule)
- AURKB (aurora kinase B)
- CLEC10A (C-type lectin domain containing 10A)
- GCG (glucagon)
- IRF4 (interferon regulatory factor 4)
- MTOR (mechanistic target of rapamycin kinase)
- IL1B (interleukin 1 beta)
